# forebrain morphogenesis

Organism: Danio rerio
Source: ZFIN single-gene phenotypes, by affected structure or process
Aspect: biological process

The process in which the anatomical structures of the forebrain are generated and organized. The forebrain is the anterior of the three primary divisions of the developing chordate brain or the corresponding part of the adult brain (in vertebrates, includes especially the cerebral hemispheres, the thalamus, and the hypothalamus and especially in higher vertebrates is the main control center for sensory and associative information processing, visceral functions, and voluntary motor functions).

Genes whose perturbation gives this phenotype (5):
- zic1 (zic family member 1 (odd-paired homolog, Drosophila)): (process quality) ld1Tg + MO4-zic1 ZDB-PUB-090622-3; (process quality) WT + MO4-zic1 ZDB-PUB-090622-3
- wnt11f2 (wnt 11, family member 2): (disrupted) wnt11f2<tx226/tx226> ZDB-PUB-080825-3
- tcf7l1a (transcription factor 7 like 1a): (disrupted) tcf7l1a<m881/m881> ZDB-PUB-090105-3
- mych (myelocytomatosis oncogene homolog): (disrupted) AB + MO1-mych ZDB-PUB-080501-11
- ndr2 (nodal-related 2): (disrupted) AB + MO1-ndr2 ZDB-PUB-080825-3

Further genes annotated to more specific terms (5):
fgf3, gli1, gli2a, gli2b, gli3

Identifier: GO:0048853
Synonyms: prosencephalon morphogenesis
Parent terms: is a anatomical structure morphogenesis; part of forebrain development; part of brain morphogenesis
Child terms with annotated genes: diencephalon morphogenesis (5)
